Organism: Homo sapiens
Source: Harmonizome dataset Reactome Pathways 2024
Set type: pathway
Association: protein-pathway associations from curated pathways
Measurement: association by literature curation

Genes (46):
PRSS3 LOC124904439 DEFB130A DEFB127 DEFB129 CCR2 DEFB116 DEFB121 ART1 DEFB132 DEFB109B DEFB118 DEFB103A DEFB134 TLR2 PRSS2 DEFB1 DEFA1 DEFB110 DEFB104A DEFB123 DEFB135 DEFB130B DEFB125 DEFB107A
DEFB113 TLR1 DEFA5 DEFB115 CD4 DEFB106A DEFB126 DEFB114 DEFA3 DEFB4A DEFB136 DEFB105A DEFA4 DEFB131A CCR6 DEFB124 DEFB128 DEFB112 DEFB119 DEFA6 DEFB108B

Set: Defensins
Link: https://reactome.org/PathwayBrowser/#/R-HSA-1461973
